# RNA repair (GO:0042245)

Organism: Mus musculus
Source: miEAA, GO Annotations indirect mature

microRNAs (18):
mmu-miR-511-3p, mmu-miR-466o-5p, mmu-miR-466c-5p, mmu-miR-1942, mmu-miR-297a-5p, mmu-miR-362-3p, mmu-miR-669c-3p, mmu-miR-329-3p, mmu-miR-466i-3p, mmu-miR-297b-5p, mmu-miR-3473c, mmu-miR-466f-3p, mmu-miR-466q, mmu-miR-6908-3p, mmu-miR-467f, mmu-miR-466b-5p, mmu-miR-297c-5p, mmu-miR-343
